GO term: activin responsive factor complex
Species: Bos taurus
Database: Gene Ontology annotations
Description: A transcriptionally active complex that binds to an activin response element (ARE) in the promoter of target genes, and is composed of two SMAD2 proteins, one SMAD4 protein and a Forkhead activin signal transducer (FAST) transcription factor.
Identifier: GO:0032444
Synonyms: ARF complex
Parent terms: is a RNA polymerase II transcription regulator complex
Aspect: cellular component
Evidence codes: IBA biological aspect of ancestor; IEA electronic annotation

Genes annotated directly (2):
- FOXH1 (forkhead box H1): part of, IBA; IEA
- SMAD2 (SMAD family member 2): part of, IEA
